Gene set: bace2
Organism: Homo sapiens
Source: Harmonizome dataset GeneRIF Biological Term Annotations
Set type: biological term
Association: gene-biological term associations from literature-supported statements describing functions of genes
Measurement: association by literature curation
beta-site APP-cleaving enzyme 2. This gene encodes an integral membrane glycoprotein that functions as an aspartic protease. The encoded protein cleaves amyloid precursor protein into amyloid beta peptide, which is a critical step in the etiology of Alzheimer's disease and Down syndrome. The protein precursor is further processed into an active mature peptide. Alternative splicing results in multiple transcript variants. [provided by RefSeq, Jul 2013] (NCBI Entrez Gene Database, 25825)

Genes (8):
- APP (amyloid beta precursor protein)
- BACE1 (beta-secretase 1)
- BACE2 (beta-secretase 2)
- CHRNA7 (cholinergic receptor nicotinic alpha 7 subunit)
- CLTRN (collectrin, amino acid transport regulator)
- HKDC1 (hexokinase domain containing 1)
- IL1R2 (interleukin 1 receptor type 2)
- PMEL (premelanosome protein)
